classical Lewy body
Rattus norvegicus, Gene Ontology annotations

Cytoplasmic inclusion, 5 to 15 micrometers in diameter, with a dense core surrounded by a halo of 10 to 20 nm wide radially oriented alpha-synuclein fibrils.

Identifier: GO:0097414
Parent terms: is a Lewy body
Aspect: cellular component
Evidence codes: IEA electronic annotation; ISO sequence orthology

Genes annotated directly (1):
- Fbxo7 (F-box protein 7): located in, IEA; ISO
